GO term: glycoprotein Ib-IX-V complex
Species: Homo sapiens
Database: Gene Ontology annotations
Description: A transmembrane signaling receptor complex found exclusively on platelets. Involved in haemostasis and thrombosis where it aids blood coagulation.
Identifier: GO:1990779
Synonyms: CD42; GPIb-IX-V complex; GPIb-V-IX complex
Parent terms: is a glycoprotein complex; is a plasma membrane signaling receptor complex
Aspect: cellular component
Evidence codes: IBA biological aspect of ancestor; IPI physical interaction; NAS non-traceable author statement

Genes annotated directly (5):
- GP1BB (glycoprotein Ib platelet subunit beta): part of, NAS PMID:16293600; IPI PMID:1730602
- FLNA (filamin A): part of, NAS PMID:16293600
- GP9 (glycoprotein IX platelet): part of, NAS PMID:16293600; IPI PMID:1730602
- GP5 (glycoprotein V platelet): part of, NAS PMID:16293600; IPI PMID:1730602; IBA
- GP1BA (glycoprotein Ib platelet subunit alpha): part of, NAS PMID:16293600; IPI PMID:1730602
